Organism: Mus musculus
Source: Enrichr library TRANSFAC and JASPAR PWMs
Set type: genes with a predicted binding motif of a transcription factor near the promoter
Resource: http://jaspar.genereg.net/html/DOWNLOAD/

Genes (1761):
Marchf10, 1600014C10Rik, 1700008P02Rik, 1700013H16Rik, 1700028K03Rik, 1700102P08Rik, 1810065E05Rik, 2010003K11Rik, 2010106E10Rik, 2210408I21Rik, 2310022A10Rik, 2410004B18Rik, 2510039O18Rik, 2700049A03Rik, 4930407I10Rik, 4930519F16Rik, 4930526I15Rik, 4930563E22Rik, 4933402J07Rik, 4933405O20Rik, 4933436I01Rik, 9830107B12RIK, 9930111J21Rik1, 9930111J21Rik2, Aadacl4fm5,
Aamdc, Aamp, AB056442, Abca3, Abcb1a, Abcb8, Abcc9, Abcd2, Abhd17a, Abhd17b, Ablim1, Acaa1a, Acan, Acd, Ache, Acnat2, Acot11, Acot6, Acot9, Acr, Acrv1, Acsl3, Actn4, Actr10, Adam29,
Adam4, Adamdec1, Adamts17, Adamts3, Adat3, Add3, Adrb3, Aebp2, Afg1l, Agl, Agmo, Agpat4, Agrp, Agtrap, Agxt2, Ahcyl1, Ahsa2, AI182371, AI646023, Aifm3, Ajuba, Ak1, Akr1b7, Akr1c14, Akt3,
Aktip, Alad, Alas2, Aldh18a1, Aldh3b1, Aldh5a1, Aldh9a1, Alyref2, Amn1, Ampd2, Amt, Amtn, Anapc1, Anapc10, Angpt2, Ank3, Ankrd16, Ankrd50, Ankrd60, Ankrd7, Ano3, Anxa2, Anxa8, Ap1b1, Ap1m1,
Ap2m1, Apbb1, Apbb3, Apobr, Apol11a, Apol11b, Apol7a, Apol7b, Apol7e, Aqp1, Aqp9, Arap1, Arf4, Arhgap24, Arhgap5, Arhgap9, Arhgef18, Arid3a, Arl15, Arrdc3, Arrdc4, Arx, Asah2, Asb15, Asb9,
Asns, Aspscr1, Atad1, Atcay, Atp10a, Atp10b, Atp1a1, Atp1b4, Atp5f1e, Atp5mk, Atp6ap2, Atp6v0a2, Atp6v1g3, Aurkb, B3glct, B3gnt6, B9d2, Batf2, BB287469, Bbs2, Bbs4, BC006779, BC024139, BC027072, BC030307,
BC048609, BC048671, BC056474, Bcat2, Bcl2l14, Bcl6, Bcs1l, Bdnf, Bhlhb9, Bicra, Bkgd, Bloc1s4, Bloc1s5, Bmp15, Bst2, Btbd18, Btbd35f10, Btbd35f11, Btbd35f12, Btbd35f14, Btbd35f17, Btbd35f18, Btbd35f2, Btbd35f20, Btbd35f28,
Btbd35f4, Btbd35f5, Btbd35f7, Btg3, Btk, Btla, Btnl9, C1galt1, C1qtnf1, C1qtnf4, C1ra, C1s1, C2cd2l, C3, C330018D20Rik, C77370, C85492, C87436, C9, Ca1, Ca10, Ca4, Cab39l, Cables1, Cacfd1,
Cacna1a, Calb1, Calcrl, Calhm5, Camk2a, Capn13, Card11, Casp4, Cbx1, Cbx5, Ccdc121, Ccdc146, Ccdc15, Ccdc183, Ccdc198, Ccdc202, Ccdc25, Ccdc61, Ccdc85a, Ccdc87, Ccl24, Ccl26, Ccl28, Ccl8, Ccn2,
Ccnh, Ccno, Ccr1l1, Ccr6, Cct3, Cd14, Cd207, Cd209e, Cd226, Cd320, Cd33, Cd40lg, Cd48, Cdc5l, Cdh10, Cdh6, Cdk11b, Cdk16, Cdkl3, Cdkn1a, Cdr1, Cdx2, Ceacam5, Cenpq, Cep76,
Cep85l, Cers6, Ces2c, Ces3b, Cetn1, Cfap141, Champ1, Chid1, Chmp6, Chrm2, Chrnb1, Chrnb2, Churc1, Ciao2a, Ciita, Cish, Cited4, Ckmt2, Cks1brt, Clcn1, Clcn7, Cldn12, Cldn13, Clec10a, Clec1b,
Cln3, Cltrn, Cma1, Cmtm2a, Cmtr2, Cndp1, Cnga4, Cngb3, Cnih4, Cnot6, Cnr2, Cntln, Cntn5, Cntnap3, Cntrl, Coil, Col25a1, Col26a1, Commd5, Commd9, Comt, Cops2, Cops3, Coq6, Cox10,
Cox7a2, Cpxm2, Crabp2, Cracd, Crct1, Creb5, Crebl2, Cripto, Crispld1, Crtc1, Crygs, Csf2, Csf2rb, Csn1s1, Csn1s2b, Csn3, Cst5, Csta1, Ctss, Ctu1, Cubn, Cwc22, Cxcl1, Cxcl11, Cxcr6,
Cyb561a3, Cyb5r4, Cyct, Cyfip1, Cylc1, Cylc2, Ahrr, Cyp20a1, Cyp2c55, Cyp2c65, Cyp2j5, Cyp39a1, Cyp3a59, Cyp4b1, Cyp4x1, Dach1, Dact1, Dad1, Dapp1, Daxx, Dbpht2, Dcaf13, Dcaf8, Dcdc2a, Dchs1,
Dclre1c, Dcp2, Dcps, Dctn4, Dcun1d1, Dcun1d5, Ddx27, Ddx50, Ddx59, Defa17, Defb1, Defb36, Defb41, Defb46, Dele1, Dema1, Dennd2b, Dennd4a, Deptor, Dexi, Dgcr8, Dgkh, Dgkq, Dgkz, Dhx36,
Dlg5, Dlgap1, Dmac1, Dnaaf3, Dnaaf4, Dnah11, Dnai4, Dnajb7, Dnajc10, Dnajc5b, Dnm2, Dnm3, Dnmbp, Dnmt1, Dnttip2, Dock1, Dph7, Dpp10, Dpp6, Dppa1, Dpy19l4, Dram1, Dram2, Drc2, Drc3,
Drd4, Drg2, Dst, Dtna, Dtx2, Dusp1, Dync2li1, Dytn, E030025P04Rik, E330034G19Rik, Rho, Eaf2, Ear1, Ear14, Ear4, Ebp, Ebpl, Ednra, Efcab6, Efhc2, Efna3, Egfbp2, Ehhadh, Ehmt2, Eif1ad6,
Eif2s2, Eloc, Elovl1, Elp4, Emb, Emc6, Eno1b, Nbl1, Epcip, Eps15, Ercc1, Ercc6l2, Erg, Ermardl1, Esco2, Esp1, Esp8, Esrrb, Etl4, Etnppl, Exoc4, Exoc5, Exoc6, Ext2, Extl2,
F11r, F2rl2, Fa2h, Fam107a, Fam110c, Fam161a, Fam187a, Fam193b, Fam98b, Far1, Fbp2, Fbxl15, Fbxl7, Fbxo16, Fbxo42, Fbxw13, Fbxw15, Fbxw16, Fbxw18, Fbxw19, Fbxw21, Fbxw26, Fcrlb, Fen1, Fes,
Ffar4, Fgd4, Fgf2, Fgf23, Fhl5, Fibin, Fkbp7, Flnb, Flrt3, Flt3l, Fnbp1, Fndc1, Fndc3b, Foxd1, Foxg1, Foxo4, Foxr1, Fpr-rs4, Fpr2, Frey1, Frmd7, Fstl5, Ftdc1, Fto, Fundc2b,
Fut7, Fxr2, Fxyd6, G6pdx, Galnt12, Galnt3, Gask1a, Gask1b, Gatad2a, Gatm, Gcgr, Gde1, Gdpd1, Gemin8, Gfap, Gfral, Gimap8, Gja10, Gjb6, Gje1, Gldn, Gltpd2, Glyctk, Gm10439, Gm11992,
Gm12185, Gm12253, Gm12695, Gm12887, Gm14288, Gm2a, Gm4787, Gm4841, Gm4847, Gm5414, Gm5622, Gm5886, Gm6985, Gm7616, GMCL1L, Gmds, Gnb5, Golga1, Gpat2, Gpatch2, Gpbp1, Gpbp1l1, Gpcpd1, Gpm6a, Gpr101,
Gpr132, Gpr137c, Gpr149, Gpr158, Gpr160, Gpr180, Gpr183, Gpr19, Gpr4, Gpr65, Gps2, Gpsm1, Gpx2, Gpx8, Gramd2a, Grb10, Grm3, Grm7, Grn, Grpr, Gsdma, Gsdma2, Gsg1, Gsk3a, Gsta3,
Gsto2, Gstt4, Guk1, Gvin1, Gykl1, Gzme, H1f8, H2-M1, H2-M2, H2-M3, H2-Ob, H2-Q4, H2al3, H3c7, Habp4, Hax1, Hcrtr1, Hdac5, Hdac8, Heatr3, Heatr5a, Hectd1, Hecw2, Hgsnat, Hhip,
Hhla1, Hibadh, Hibch, Hif3a, Hira, Hirip3, Hmga2, Hmgcs2, Hoga1, Homer2, Homer3, Hoxb4, Hoxc12, Hoxd3, Hps3, Hsd17b13, Hsd17b14, Hsd3b4, Hsd3b7, Hsh2d, Hsp90ab1, Hsp90b1, Hyal6, Hydin, I830077J02Rik,
Icosl, Id1, Id2, Idh1, Ids, Ier5, Iffo1, Ifi203, Ifit1bl1, Ifna14, Ifne, Ifrd2, Ift70a2, Ift70b, Ift74, Iftap, Igbp1, Igsf5, Iho1, Ikbke, Ikzf4, Il10rb, Il17f, Il18, Il18r1,
Il1rap, Il2, Il24, Ildr1, Impg1, Inf2, Insig2, Rif1, Insm2, Ints6l, Iqcg, Iqsec2, Iqsec3, Irag1, Irf9, Irgc, Isg15, Isl2, Itga11, Itga8, Ivd, Izumo3, Jade1, Jade3, Jak3,
Jaml, Jkamp, Jmjd4, Kalrn, Kat2b, Kbtbd12, Kcna10, Kcne5, Kcnh8, Kcnj10, Kctd15, Kctd20, Kctd4, Kdm4a, Kifc1, Kifc3, Klhdc3, Klhl34, Klhl7, Klk1b11, Klk1b16, Klk1b26, Klk1b3, Klk6, Klra15,
Klra7, Klra8, Klrb1, Krt31, Krt35, Krt36, Krt40, Krt42, Krt6a, Krt78, Krtap19-1, Krtap19-4, Krtap31-1, Krtap4-1, Krtap6-5, Krtap9-21, L3hypdh, Lad1, Lamp3, Laptm4b, Laptm5, Larp1, Lce1h, Lce1l, Lce3c,
Lcmt2, Lcn10, Lcn11, Nrl, Lenep, Lgsn, Lilra5, Lin28a, Lin52, Lin54, Lingo2, Lins1, Lkaaear1, Lmnb1, LOC100040223, LOC100302688, LOC100502936, Lpin2, Lpin3, Lrba, Lrch2, Lrp1b, Lrp2bp, Lrrc36, Lrrc4,
Lrrtm1, Lsm1, Lta, Ltbp4, Lurap1, Ly6c1, Ly6m, Lyn, Lypd3, Lypd9, Lyplal1, Lyz3, Lzic, Mab21l2, Macf1, Mafk, Magea10, Magea5, Magea8, Magea9, Mageb11, Magi1, Mal, Man2c1, Manea,
Map3k6, Map3k7, Mapda, Mapkap1, Ebf3, Mat1a, Mat2a, Mat2b, Mbd1, Mbd3l1, Mcee, Mcf2l, Mcm4, Mcm6, Mcoln1, Mcoln2, Mdga2, Mdh1, Mdh1b, Meak7, Mecom, Med24, Mef2c, Mef2d, Megf10,
Meikin, Mep1a, Hgf, Mettl1, Mettl21c, Mettl21e, Mettl3, Mfn2, Mia2, Mical2, Miga1, Mindy4, Mlip, Mlxipl, Mmp12, Mmp13, Mmp2, Mmp23, Mndal, Mocs2, Mgat1, Morc2a, Mospd4, Moxd2, Mphosph8,
Mpp4, Mpv17l2, Mpzl3, Mrgpra4, Mrgprd, Mrgprg, Mrpl21, Mrps14, Mrps17, Ms4a19, Msantd1, Msl3l2, Msmb, Pip, Mt1, Mtbp, Mterf4, Mtmr1, Mtmr4, Mto1, Mtr, Mtrex, Mtx1, Muc20, Myadm, Mybl2,
Myd88, Myh1, Myh15, Mylip, Mynn, Myo16, Naa38, Naa40, Nacc1, Naglu, Nagpa, Nap1l3, Nav1, Ncan, Ncbp1, Ncdn, Ncf4, Ndfip2, Ndrg3, Ndufa5, Ndufa9, Nek5, Neurl3, Nfe2, Nfxl1,
Nfyc, Nhej1, Nherf1, Nhlh1, Niban2, Nicol1, Ninj2, Nipsnap3a, Nkain3, Nkx2-6, Nme7, Nmnat1, Nmu, Noa1, Nob1, Noc3l, Nod1, Myc, Nol4, Nop14, Nos2, Nosip, Nox3, Nox4, Npsr1,
Npy1r, Npy6r, Nr0b1, Nr1i3, Nr2f2, Nrarp, Nrep, Nrip2, Nrp2, Nrros, Nsd3, Nsun5, Nt5c2, Nts, Nuggc, Nup155, Nup88, Nxnl1, Obox1, Obox2, Obox5, Obox7, Obp1a, Obscn, Oc90,
Ofcc1, Ogfr, Ogg1, Olah, Olfm4, Olfm5, Olfr900, Olr1, Omg, Onecut1, Oplah, Opn1mw, Oprd1, Or10a3b, Or10a3n, Or10ab4, Or10ag52, Or10ag53, Or10ag54, Or10ag56, Or10al7, Or10g1b, Or10g9b, Or10h5, Or10j2,
Or10n1, Or10q1, Or10q1b, Or10x1, Or10x4, Or10z1, Or11g25, Or11g27, Or11h4, Or11h4b, Or11n2, Or11q2, Or12d17, Or12j4, Or12k8, Or13a17, Or14c45, Or14j10, Or14j2, Or14j3, Or14j7, Or1e1, Or1e16, Or1e19, Or1e25,
Or1e30, Or1e35, Or1j14, Or1l4, Or1o2, Or1o3, Or1p1, Or1p1c, Or2ag13, Or2ag17, Or2ag18, Or2ag20, Or2aj4, Or2aj5, Or2h15, Or2k2, Or2n1b, Or2v1, Or2y11, Or2y14, Or2y17, Or4a27, Or4a66, Or4a67, Or4a68,
Or4a72, Or4b1, Or4b12, Or4b1d, Or4c102, Or4c15b, Or4c29, Or4c3, Or4d2b, Or4e2, Or4f52, Or4g16, Or4k15b, Or4p18, Or4p21, Or51a24, Or51a39, Or51a42, Or51a7, Or51b4, Or51f1, Or51f1e, Or51f2, Or51h1, Or51q1,
Or52ad1, Or52n20, Or52r1, Or52s1, Or5ak23, Or5ak4, Or5an1c, Or5an9, Or5aq6, Or5b104, Or5b111, Or5b113, Or5b3, Or5b97, Or5d37, Or5d46, Or5d47, Or5i1, Or5k17, Or5m11b, Or5p55, Or5p67, Or5p70, Or5t15, Or5t18,
Or5t5, Or5v1b, Or6b13, Or6b2, Or6b6, Or6c2, Or6c201, Or6c205, Or6c208, Or6c211, Or6c212, Or6c215, Or6c216, Or6c2b, Or6c3, Or6c35, Or6c65, Or6c75, Or6c76, Or6c76b, Or6c8, Or6c88, Or6c8b, Or6k4, Or6p1,
Or6x1, Or6z3, Or7a38, Or7c70, Or7g25, Or7g30, Or7h8, Or8b1, Or8b12, Or8b12b, Or8b12c, Or8b1b, Or8b38, Or8b3b, Or8b43, Or8b50, Or8b53, Or8b56, Or8c11, Or8c13, Or8c20, Or8c8, Or8d2, Or8d4, Or8g17,
Or8g23, Or8g36, Or8g4, Or8g54, Or8h9, Or8k16, Or8k30, Or8k39, Or9a2, Or9g3, Or9g4b, Or9m1, Or9m1b, Or9q1, Orc1, Ormdl2, Os9, Osbp2, Osbpl1a, Osm, Otogl, Otud7a, Oxnad1, P2ry13, P4hb,
Padi1, Padi6, Pak2, Palm3, Pals1, Pard3, Pard6a, Pate10, Pate11, Pate12, Pate4, Pate5, Pcdha2, Pcdha6, Pcdhb10, Pcdhb19, Pcdhb8, Pcdhga12, Pcx, Pdcd4, Pdcl2, Pde6b, Pde8b, Pdgfrb, Pdha1,
Pdia2, Pdik1l, Pdk1, Pdlim1, Pdss1, Pdzd9, Pex13, Pex19, Pex26, Pex5, Pex6, Pfkfb2, Pfn4, Pgap1, Pgbd1, Pgr, Pgr15l, Phb1, Phex, Phf3, Phlda1, Phospho2, Phyhd1, Pianp, Pias3,
Pidd1, Pigg, Pigh, Pigr, Pigw, Pik3c2g, Pik3cd, Pik3r5, Pikfyve, Pir, Pitpnc1, Pjvk, Pkd1l3, Pkhd1l1, Pkib, Pklr, Pla2g3, Plagl2, Platr26, Plaur, Plcxd2, Plekha3, Plekhs1, Plet1, Pln,
Plp1, Plpp4, Plppr1, Plscr1, Pnisr, Pofut1, Poli, Poln, Polr1b, Rpa2, Polr2l, Polr3gl, Pon1, Pou2af2, Ppat, Ppp1cb, Ppp1r12b, Ppp1r21, Ppp2r1a, Ppp2r2b, Ppp2r3a, Ppp4r3a, Ppp6c, Praf2, Pramel57, Prdx1,
Prelid2, Prkaa1, Prkacb, Prkch, Prkg2, Prkn, Prkra, Prl6a1, Prl8a8, Prorp, Prox2, Prpf19, Prpsap2, Prr16, Prrg2, Prss2, Prss35, Prss39, Prss3b, Prss3l, Prss43, Prss52, Psd, Psen1, Psg19,
Psg29, Psma5, Psmb6, Psmc2, Psmd2, Psmd3, Psmd4, Psmd7, Psmg4, Ptchd4, Ptn, Ptpdc1, Ptprd, Qng1, Qsox1, Qtman, R3hdm2, Rab21, Rab26, Rab44, Rabgef1, Racgap1, Rad23a, Raet1a, Raly,
Ralyl, Rapgef4, Rbm3, Rbm47, Rbms1, Rbmxl2, Rbpj, Dsc1, Rce1, Rd3, Reg1, Reg3b, Rell2, Resf1, Retreg1, Rgn, Rgp1, Rgs22, Rgs4, Rhag, Rhox11, Ric3, Riiad1, Ripply1, Rlig1,
Rn4.5s, Rnf10, Rnf146, Rnf186, Rnf24, Robo2, Robo4, Rp1, Rp2, Rpgrip1l, Rpia, Rpl24, Rpl32l, Rpp30, Rpp40, Rps23, Rps27, Rps27rt, Rrp1b, Rsbn1, Rsl24d1, Rsrc1, Rtn1, Rtn4, Rwdd4a,
Rxfp3, Rxrg, Ryr2, S100a6, S100a9, S1pr1, Sack1a, Sall1, Sall4, Samt1, Samt1b, Sapcd1, Sapcd2, Satb1, Saxo1, Sbno1, Scamp2, Scamp3, Scamp4, Cd36, Scn9a, Scrn3, Sdcbp2, Sec11c, Sec16b,
Sec22a, Sec23a, Seh1l, Sel1l2, Sema4f, Sema6a, Semp2l1, Serbp1, Sergef, Serpina11, Serpinb10, Serpinb6a, Serpinb6d, Serpinb8, Sap130, Sf3b5, Sfi1, Sfrp1, Sft2d1, Sgk1, Shisal2a, Shroom3, Shtn1, Siah2, Skap1,
Skint2, Skp2, Slc12a9, Slc14a2, Slc15a2, Slc15a5, Slc17a1, Slc25a18, Slc25a23, Slc25a27, Slc25a29, Slc25a54, Slc26a9, Slc28a1, Slc30a2, Slc30a6, Slc30a7, Slc33a1, Slc35b4, Slc35f3, Slc35g1, Slc37a1, Sat2, Slc38a9, Slc41a2,
Slc6a9, Slf1, Slfn1, Slit3, Slx4ip, Smad7, Smim26, Smpd1, Smpd3, Smpd4, Smr2l, Snai1, Sncb, Snord116, Snord116l1, Snord116l2, Snrpb, Snrpf, Snx1, Snx2, Snx31, Soat2, Socs2, Socs3, Sod3,
Sowahb, Sox1, Sp140, Spag16, Spag8, Spata20, Spata22, Spata31d1d, Spata31e3, Spatc1, Spdya, Speer4d, Spef2, Spidr, Spink1, Spinkl, Spmip10, Sppl2a, Sprr4, Spry3, Sptb, Sptbn1, Sptbn2, Sptbn4, Mucl2,
Sqor, Sqstm1, Srl, Srpx, Srpx2, Ss18l2, Ssb, Sstr1, Ssty1, Ssxb13, Ssxb5, Ssxb8, St6gal1, St8sia1, Stat4, Steap3, Stfa3, Stk24, Stum, STXBP3A, Sult1d1, Suv39h1, Sva, Svs3a, Svs3b,
Sybu, Syn3, Syt7, Sytl2, Taar7e, Taar8a, Taar8c, Taar9, Tacc3, Taf1a, Taf1d, Taf5, Tas2r104, Tas2r105, Tas2r109, Tas2r126, Tas2r131, Tasl2, Tatdn3, Tbc1d14, Tbl2, Tbrg4, Tbx19, Tcaim, Tcf15,
Tcp10a, Tdpoz8, Tead1, Teddm1a, Teddm2, Tefm, Tekt5, Tex10, Tex21, Tex48, Tgfb3, Tgif1, Tgm1, Thbs3, Thg1l, Thop1, Thsd1, Tifa, Timm9, Tle1, Tle2, Tlr3, Tlr5, Tlr8, Tma16,
Tmc8, Tmem106c, Tmem109, Tmem138, Tmem140, Tmem167, Tmem184a, Tmem184c, Tmem210, Tmem213, Tmem219, Tmem220, Tmem235, Tmem243, Tmem245, Tmem258, Tmem35b, Tmem69, Tmem71, Tmem89, Tmprss12, Tmprss13, Tmprss15, Tmprss4, Tnfaip6,
Tnfrsf19, Tnfsf13, Tnfsf18, Tnfsf8, Tnnc2, Tns2, Tns4, Tor1aip1, Tor1aip2, Tpx2, Trappc11, Trappc13, Trappc3, Treh, Treml2, Trim32, Trip4, Trmt1, Trpc4ap, Trpm1, Trpm3, Trpv3, Tsga13, Tshr, Tsks,
Tslp, Tspan14, Tspan31, Tspan6, Tsr2, Ttbk1, Ttc29, Ttc36, Ttc8, Ttf2, Ttll12, Ttyh2, Tuba1a, Tubb2b, Tut7, Twist1, Txk, Txlna, Txndc8, Txnrd1, Tyms, Tyw2, Ube2m, Ube2v1, Ube2w,
Ubl5, Ubqln4, Uchl1, Ugcg, Uggt1, Ugt2b35, Uimc1, Ulk2, Unc5d, Upb1, Upp1, Usf1, Ush2a, Ushbp1, Usp17lb, Usp17lc, Usp38, Usp44, Usp53, Usp8, Utp14b, Utp15, Utp23, Uty, Vamp7,
Vav3, Vcl, Vip, Vipas39, Vmn1r178, Vmn1r188, Vmn1r189, Vmn1r191, Vmn1r195, Vmn1r201, Vmn1r203, Vmn1r204, Vmn1r206, Vmn1r207, Vmn1r208, Vmn1r209, Vmn1r212, Vmn1r216, Vmn1r220, Vmn1r221, Vmn1r222, Vmn1r223, Vmn1r225, Vmn1r226, Vmn1r247,
Vmn1r258, Vmn1r45, Vmn1r50, Vmn1r53, Vmn1r68, Vmn1r84, Vmn2r63, Vmn2r65, Vmn2r66, Vmn2r67, Vmn2r68, Vmn2r69, Vmn2r70, Vmn2r71, Vmn2r72, Vmn2r73, Vmn2r74, Vmn2r77, Vmn2r91, Vmn2r92, Vmn2r93, Vmn2r95, Vmn2r97, Vmn2r98, Vmo1,
Vmp1, Vps50, Vsnl1, Vta1, Vwa2, Vwa5b1, Wdfy1, Wdr1, Wdr37, Wdr48, Wdr64, Wdr72, Wdr93, Wfdc21, Wfdc6b, Wfdc8, Wipf1, Wwp2, Xkr7, Xpo6, Xrcc2, Ylpm1, Zap70, Zbed4, Zbp1,
Zbtb11, Zbtb2, Zbtb39, Zfp112, Zfp113, Zfp114, Zfp142, Zfp184, Zfp217, Zfp260, Zfp280c, Zfp282, Zfp3, Zfp334, Zfp335, Zfp385b, Zfp386, Zfp473, Zfp474, Zfp503, Zfp532, Zfp563, Zfp57, Zfp598, Zfp655,
Zfp661, Zfp708, Zfp711, Zfp750, Zfp764l1, Zfp787, Zfp790, Zfp809, Zfp81, Zfp811, Zfp819, Zfp830, Zfp839, Zfp84, Zfp846, Zfp85, Zfp866, Zfp868, Zfp87, Zfp932, Zfp933, Zfp94, Zfp958, Zfp960, Zfp961,
Zfp97, Zfp987, Zfr2, Zfx, Zgpat, Zic4, Zkscan2, Zkscan8, Zp3

Set: Stat3 (mouse)
